# regulation of neuron differentiation

Organism: Macaca mulatta
Source: Gene Ontology annotations
Aspect: biological process
Evidence codes: IBA biological aspect of ancestor; IEA electronic annotation

Any process that modulates the frequency, rate or extent of neuron differentiation.

Genes annotated directly: involved in, IEA (7):
- BIN1 (bridging integrator 1)
- FGF20 (fibroblast growth factor 20)
- METTL14 (methyltransferase 14, N6-adenosine-methyltransferase non-catalytic subunit)
- MOSMO (modulator of smoothened)
- NLGN1 (neuroligin 1)
- ROCK1 (Rho associated coiled-coil containing protein kinase 1)
- YWHAG (tyrosine 3-monooxygenase/tryptophan 5-monooxygenase activation protein gamma)

Genes annotated directly: involved in, IBA (4):
- LTK (leukocyte receptor tyrosine kinase)
- NREP (neuronal regeneration related protein)
- ALK (ALK receptor tyrosine kinase)
- CASZ1 (castor zinc finger 1)

Further genes annotated to more specific terms (54):
BRINP3 NKX2-5 SFRP1 SOX9 WNT3A MMD2 HEYL HES1 MED1 HES5 CDK5RAP2 ADRA2C ECT2 SOX11 KCTD11 ZC4H2 NCOA1 BMP7 MAP3K13 DIXDC1 DTX1 EDNRB ATOH1 NEUROD2 S100B
CNTN4 TRIM32 BRINP2 PTBP1 LRRK2 DISP3 PCP4 GDPD5 MMD BRINP1 REST PROX1 CALR POU4F2 ARHGEF2 SFRP2 B2M FGFR1 BEND6 SHH ASCL1 NEUROG1 TCF4 DLX2 DLX1
HEY1 SIX3 ADRA2B NEUROD1

Identifier: GO:0045664
Parent terms: is a regulation of cell differentiation
Regulates: regulates neuron differentiation
Child terms with annotated genes: regulation of neuron maturation (3); regulation of mechanoreceptor differentiation (3); negative regulation of neuron differentiation (22); positive regulation of neuron differentiation (30); regulation of photoreceptor cell differentiation (3); regulation of amacrine cell differentiation (3); regulation of dopaminergic neuron differentiation (4); regulation of forebrain neuron differentiation (2)
